Organism: Mus musculus
Source: Gene Ontology annotations
Aspect: biological process
Evidence codes: IBA biological aspect of ancestor; IEA electronic annotation; ISO sequence orthology; TAS traceable author statement

Genes annotated directly (5):
- Gar1 (GAR1 ribonucleoprotein): involved in, IBA; ISO
- Dkc1 (dyskeratosis congenita 1, dyskerin): involved in, ISO
- Nhp2 (NHP2 ribonucleoprotein): involved in, ISO; IEA
- Naf1 (nuclear assembly factor 1 ribonucleoprotein): involved in, TAS PMID:27510903
- Nop10 (NOP10 ribonucleoprotein): involved in, IEA

GO term: snoRNA guided rRNA pseudouridine synthesis
The intramolecular conversion of uridine to pseudouridine in an rRNA molecule during ribosome biogenesis using a snoRNA guide that targets the position of pseudouridylation.
Identifier: GO:0000454
Parent terms: is a rRNA pseudouridine synthesis
